Disease: Pseudo-TORCH Syndrome 3
Species: Homo sapiens
Database: Rat Genome Database disease ontology annotations
Identifier: DOID:9006806
Synonyms: PTORCH3
Parent terms: is a immune system disease; is a Pseudo-TORCH Syndrome
Evidence codes: IAGP association of genotype and phenotype

Genes annotated directly (1):
- STAT2 (signal transducer and activator of transcription 2): IAGP from ClinVar; IAGP from OMIM; IAGP from ClinVar PMID:25741868
